Gene set: hsa-miR-2681
Species: Homo sapiens
Database: Harmonizome dataset TargetScan Predicted Conserved microRNA Targets
Link: http://www.targetscan.org/cgi-bin/targetscan/vert_70/targetscan.cgi?mirg=hsa-miR-2681
Set type: microRNA
Association: target gene-microRNA associations predicted using conserved miRNA seed sequences
Measurement: association by computational motif search

Genes (117):
- CEP135 (centrosomal protein 135)
- SCML4 (Scm polycomb group protein like 4)
- PTAR1 (protein prenyltransferase alpha subunit repeat containing 1)
- PHC3 (polyhomeotic homolog 3)
- RPAIN (RPA interacting protein)
- C8orf44-SGK3 (C8orf44-SGK3 readthrough)
- RASGEF1A (RasGEF domain family member 1A)
- CALCOCO1 (calcium binding and coiled-coil domain 1)
- SGK3 (serum/glucocorticoid regulated kinase family member 3)
- FAM43A (family with sequence similarity 43 member A)
- PTPRB (protein tyrosine phosphatase receptor type B)
- APPL1 (adaptor protein, phosphotyrosine interacting with PH domain and leucine zipper 1)
- ALCAM (activated leukocyte cell adhesion molecule)
- YTHDC1 (YTH N6-methyladenosine RNA binding protein C1)
- FSCN1 (fascin actin-bundling protein 1)
- HNRNPA3 (heterogeneous nuclear ribonucleoprotein A3)
- AGR2 (anterior gradient 2, protein disulphide isomerase family member)
- UBR1 (ubiquitin protein ligase E3 component n-recognin 1)
- ETNK1 (ethanolamine kinase 1)
- AP1S3 (adaptor related protein complex 1 subunit sigma 3)
- OCIAD1 (OCIA domain containing 1)
- PAX6 (paired box 6)
- TOPBP1 (DNA topoisomerase II binding protein 1)
- P4HA1 (prolyl 4-hydroxylase subunit alpha 1)
- MRTFB (myocardin related transcription factor B)
- ZNF24 (zinc finger protein 24)
- IGFBP4 (insulin like growth factor binding protein 4)
- AQP2 (aquaporin 2)
- MAP2K1 (mitogen-activated protein kinase kinase 1)
- CNTN2 (contactin 2)
- EMP1 (epithelial membrane protein 1)
- ARL2BP (ARF like GTPase 2 binding protein)
- RER1 (retention in endoplasmic reticulum sorting receptor 1)
- LSM12 (LSM12 homolog)
- RAB5C (RAB5C, member RAS oncogene family)
- LRATD1 (LRAT domain containing 1)
- CABP7 (calcium binding protein 7)
- PCBP2 (poly(rC) binding protein 2)
- DENND5B (DENN domain containing 5B)
- LMCD1 (LIM and cysteine rich domains 1)
- ARHGAP44 (Rho GTPase activating protein 44)
- PRKG1 (protein kinase cGMP-dependent 1)
- MAPT (microtubule associated protein tau)
- TOB2 (transducer of ERBB2, 2)
- HMGN2 (high mobility group nucleosomal binding domain 2)
- QTMAN (queuosine-tRNA mannosyltransferase)
- PCBP1 (poly(rC) binding protein 1)
- NCOA7 (nuclear receptor coactivator 7)
- CHD7 (chromodomain helicase DNA binding protein 7)
- ANGPT1 (angiopoietin 1)
- CDK14 (cyclin dependent kinase 14)
- ZNRF3 (zinc and ring finger 3)
- SP1 (Sp1 transcription factor)
- BZW1 (basic leucine zipper and W2 domains 1)
- EDEM3 (ER degradation enhancing alpha-mannosidase like protein 3)
- FZD8 (frizzled class receptor 8)
- STXBP5L (syntaxin binding protein 5L)
- TCFL5 (transcription factor like 5)
- PTGFRN (prostaglandin F2 receptor inhibitor)
- COL13A1 (collagen type XIII alpha 1 chain)
- REV1 (REV1 DNA directed polymerase)
- SLU7 (spliceosome associated SLU7)
- SPECC1 (sperm antigen with calponin homology and coiled-coil domains 1)
- DIO2 (iodothyronine deiodinase 2)
- WDR47 (WD repeat domain 47)
- PRKCA (protein kinase C alpha)
- ACVR1C (activin A receptor type 1C)
- HUWE1 (HECT, UBA and WWE domain containing E3 ubiquitin protein ligase 1)
- RFLNB (refilin B)
- DPY19L4 (dpy-19 like 4)
- NFIB (nuclear factor I B)
- COG5 (component of oligomeric golgi complex 5)
- ARHGDIA (Rho GDP dissociation inhibitor alpha)
- VCPIP1 (valosin containing protein interacting protein 1)
- MORF4L2 (mortality factor 4 like 2)
- GPX6 (glutathione peroxidase 6)
- OLA1 (Obg like ATPase 1)
- PFN2 (profilin 2)
- NFYB (nuclear transcription factor Y subunit beta)
- USP12 (ubiquitin specific peptidase 12)
- PAG1 (phosphoprotein membrane anchor with glycosphingolipid microdomains 1)
- NTN1 (netrin 1)
- CUL2 (cullin 2)
- KLHL3 (kelch like family member 3)
- DLC1 (DLC1 Rho GTPase activating protein)
- ZNF532 (zinc finger protein 532)
- CLTC (clathrin heavy chain)
- LIX1 (limb and CNS expressed 1)
- DCP1A (decapping mRNA 1A)
- TMEM41B (transmembrane protein 41B)
- TAOK1 (TAO kinase 1)
- NLGN1 (neuroligin 1)
- EGFLAM (EGF like, fibronectin type III and laminin G domains)
- UBE2W (ubiquitin conjugating enzyme E2 W)
- AKAP19 (A-kinase anchoring protein 19)
- NLGN2 (neuroligin 2)
- SAMD4A (sterile alpha motif domain containing 4A)
- NEGR1 (neuronal growth regulator 1)
- MAPK6 (mitogen-activated protein kinase 6)
- MTDH (metadherin)
- SERBP1 (SERPINE1 mRNA binding protein 1)
- CAPRIN1 (cell cycle associated protein 1)
- LAMTOR3 (late endosomal/lysosomal adaptor, MAPK and MTOR activator 3)
- CPEB2 (cytoplasmic polyadenylation element binding protein 2)
- AFF2 (ALF transcription elongation factor 2)
- ANAPC16 (anaphase promoting complex subunit 16)
- PAPOLG (poly(A) polymerase gamma)
- ELMOD1 (ELMO domain containing 1)
- ARID5B (AT-rich interaction domain 5B)
- RPS6KA3 (ribosomal protein S6 kinase A3)
- TNFSF15 (TNF superfamily member 15)
- SYNCRIP (synaptotagmin binding cytoplasmic RNA interacting protein)
- TNPO1 (transportin 1)
- AMER1 (APC membrane recruitment protein 1)
- QKI (QKI, KH domain containing RNA binding)
- NUDT4 (nudix hydrolase 4)
- IGF1R (insulin like growth factor 1 receptor)
